NUTM1 (Homo sapiens): relations recorded in curated interaction databases

NUTM1 interacts with ALOX5 (IntAct/BioGRID) [PMID 25416956, 31515488, 32296183]; AQP1 (BioGRID) [PMID 32296183]; ARHGEF6 (BioGRID) [PMID 32296183]; AXIN1 (BioGRID) [PMID 26871637]; C2CD6 (BioGRID) [PMID 32296183]; CCDC116 (BioGRID) [PMID 32296183]; CCDC185 (BioGRID) [PMID 32296183]; CCHCR1 (IntAct/BioGRID) [PMID 25416956, 29892012]; CDC20B (BioGRID) [PMID 32296183]; CDK18 (BioGRID) [PMID 32296183]; CHCHD3 (BioGRID) [PMID 32296183]; ELAVL1 (BioGRID) [PMID 19322201]; ENKD1 (BioGRID) [PMID 32296183]; EP300 (BioGRID) [PMID 20676058, 24875858]; FAM161A (IntAct/BioGRID) [PMID 25416956, 32296183]; GADD45GIP1 (BioGRID) [PMID 32296183]; GPANK1 (BioGRID) [PMID 32296183]; HSPBAP1 (IntAct/BioGRID) [PMID 25416956]; IFIT2 (BioGRID) [PMID 25416956, 32296183]; KANK2 (BioGRID) [PMID 32296183]; KANSL1 (IntAct/BioGRID) [PMID 25416956]; KPNA2 (IntAct/BioGRID) [PMID 25416956]; LHX8 (IntAct/BioGRID) [PMID 25416956]; LMO1 (IntAct/BioGRID) [PMID 25416956]; LMO2 (IntAct/BioGRID) [PMID 25416956, 32296183].
NUTM1 interacts with LMO3 (IntAct/BioGRID) [PMID 25416956, 32296183]; LRRC8E (BioGRID) [PMID 32296183]; MBD3 (BioGRID) [PMID 32296183]; METTL17 (BioGRID) [PMID 32296183]; MORN4 (IntAct/BioGRID) [PMID 25416956, 32296183]; MTCL2 (BioGRID) [PMID 32296183]; NEBL (IntAct/BioGRID) [PMID 25416956]; OSTF1 (BioGRID) [PMID 32296183]; P4HA3 (IntAct/BioGRID) [PMID 25416956, 31515488, 32296183]; PLEKHF2 (BioGRID) [PMID 32296183]; PRKAA2 (IntAct/BioGRID) [PMID 25416956]; PRKAB2 (BioGRID) [PMID 32296183]; PRPF18 (BioGRID) [PMID 32296183]; PSME4 (IntAct/BioGRID) [PMID 25416956]; RCOR3 (BioGRID) [PMID 32296183]; RIC8A (IntAct/BioGRID) [PMID 25416956, 29892012]; SAMD4A (IntAct/BioGRID) [PMID 25416956, 32296183]; SAMD4B (BioGRID) [PMID 32296183]; SCNM1 (BioGRID) [PMID 32296183]; SH2D1B (BioGRID) [PMID 32296183]; SH2D4A (IntAct/BioGRID) [PMID 25416956, 32296183]; SMARCD1 (BioGRID) [PMID 32296183]; TBC1D21 (BioGRID) [PMID 32296183]; TEAD4 (BioGRID) [PMID 32296183]; TLE5 (BioGRID) [PMID 32296183].
NUTM1 interacts with TOP3B (BioGRID) [PMID 35748872]; TP53BP2 (IntAct/BioGRID) [PMID 25416956]; TRIM25 (BioGRID) [PMID 29117863]; TSGA10IP (BioGRID) [PMID 32296183]; TTC23 (BioGRID) [PMID 32296183]; TXN2 (BioGRID) [PMID 32296183]; VIRMA (BioGRID) [PMID 29507755]; ZMYND10 (IntAct/BioGRID) [PMID 25416956, 32296183]; ZNF277 (BioGRID) [PMID 25416956, 32296183].